TG(20:3n6/18:3(6Z,9Z,12Z)/18:3(9Z,12Z,15Z))
Homo sapiens, Harmonizome dataset HMDB Metabolites of Enzymes

Link: http://www.hmdb.ca/metabolites/HMDB53850
Set type: metabolite
Association: protein-metabolite associations by manual literature curation
Measurement: association by literature curation

Genes (34):
APOA1 APOA4 APOA5 APOB APOC3 APOE CD36 CEL CES1 CETP CPT1A CPT1B CPT2 DGAT1 DGAT2 LIPA LIPC LIPE LIPF LIPG LPL MGLL MOGAT1 MOGAT2 MOGAT3
MTTP P4HB PLB1 PNLIP PNLIPRP1 PNLIPRP2 PNPLA3 PNPLA4 SLC27A1
